lipoprotein particle binding
Homo sapiens, Harmonizome dataset GO Molecular Function Annotations 2023

Interacting selectively and non-covalently with a lipoprotein particle. A lipoprotein particle, also known as a lipoprotein, is a clathrate complex consisting of a lipid enwrapped in a protein host without covalent binding in such a way that the complex has a hydrophilic outer surface consisting of all the protein and the polar ends of any phospholipids. (Gene Ontology, GO_0071813)

Link: http://amigo.geneontology.org/amigo/term/GO:0071813
Set type: molecular function
Association: gene-molecular function associations from curated gene annotations
Measurement: association by literature curation

Genes (24):
APOL5 THBS1 APOL2 LDLR LCP1 SORL1 TREM2 LIPC SAMD1 PCSK9 SCARF1 SCARB1 CD36 APOA2 PLTP COLEC12 CRP STAB2 GPIHBP1 HSPD1 STAB1 MSR1 MAPT CDH13
